Organism: Homo sapiens
Source: CellMarker 2.0
Tissue: Bone marrow
Condition: normal

Marker genes (2):
- SLC4A10 (solute carrier family 4 member 10): experiment (PMID 34349096)
- TRAV1–2: experiment (PMID 34349096)

Cell type: Mucosa-associated invariant T (MAIT) cell, Bone marrow
Cell Ontology: CL:0000940
Papers: Dysregulated hematopoiesis in bone marrow marks severe COVID-59. Cell discovery 2021 (PMID 34349096)
